Disease: hypomyelinating leukodystrophy 5
Species: Drosophila melanogaster
Database: Alliance of Genome Resources disease annotations
Description: A hypomyelinating leukodystrophy characterized by autosomal recessive inheritance of congenital cataract, progressive neurologic impairment, and diffuse myelin deficiency that has material basis in homozygous mutation in the FAM126A gene on chromosome 7p15.
Identifier: DOID:0060793
Synonyms: HLD5; HYCC1-RELATED CONDITION; hypomyelination and congenital cataract; hypomyelination and congenital cataract: HCC; hypomyelination-congenital cataract syndrome
Parent terms: is a autosomal recessive disease; is a hypomyelinating leukodystrophy; is a cataract
Evidence codes: IEA electronic annotation

Associated genes (1):
- Hyccin (hyccin): implicated, CEA (P{KK108796}unspecified) PMID:34894559 | implicated via orthology, IEA based on HYCC1 (Hsa)
